Organism: Homo sapiens
Source: Enrichr library GTEx Tissues V8 2023
Set type: genes expressed above or below average in a tissue or tissue sample
Resource: https://gtexportal.org/home/

Up-regulated or higher (100):
- ACBD7 (acyl-CoA binding domain containing 7)
- ADCY1 (adenylate cyclase 1)
- AGAP1 (ArfGAP with GTPase domain, ankyrin repeat and PH domain 1)
- AGAP2 (ArfGAP with GTPase domain, ankyrin repeat and PH domain 2)
- APBA1 (amyloid beta precursor protein binding family A member 1)
- APC (APC regulator of Wnt signaling pathway)
- ARHGAP11B (Rho GTPase activating protein 11B)
- ATOH7 (atonal bHLH transcription factor 7)
- B3GAT1 (beta-1,3-glucuronyltransferase 1)
- BEAN1 (brain expressed associated with NEDD4 1)
- C2orf80 (chromosome 2 open reading frame 80)
- CACNG3 (calcium voltage-gated channel auxiliary subunit gamma 3)
- CAMK2A (calcium/calmodulin dependent protein kinase II alpha)
- CAMK2N1 (calcium/calmodulin dependent protein kinase II inhibitor 1)
- CASKIN1 (CASK interacting protein 1)
- CBLN4 (cerebellin 4 precursor)
- CBX6 (chromobox 6)
- CNTN5 (contactin 5)
- CNTNAP5 (contactin associated protein family member 5)
- CPLX2 (complexin 2)
- CTNNA2 (catenin alpha 2)
- CTNND2 (catenin delta 2)
- DDN (dendrin)
- DEAF1 (DEAF1 transcription factor)
- DGKZ (diacylglycerol kinase zeta)
- DLG2 (discs large MAGUK scaffold protein 2)
- DLG4 (discs large MAGUK scaffold protein 4)
- DLGAP3 (DLG associated protein 3)
- DOK6 (docking protein 6)
- ELFN2 (extracellular leucine rich repeat and fibronectin type III domain containing 2)
- ENC1 (ectodermal-neural cortex 1)
- EPHA5 (EPH receptor A5)
- ERC2 (ELKS/RAB6-interacting/CAST family member 2)
- FBXO41 (F-box protein 41)
- FEZF2 (FEZ family zinc finger 2)
- FGF13 (fibroblast growth factor 13)
- FXYD7 (FXYD domain containing ion transport regulator 7)
- GNG3 (G protein subunit gamma 3)
- GRIK1 (glutamate ionotropic receptor kainate type subunit 1)
- GRIN3A (glutamate ionotropic receptor NMDA type subunit 3A)
- HPCAL4 (hippocalcin like 4)
- HS3ST4 (heparan sulfate-glucosamine 3-sulfotransferase 4)
- HS6ST3 (heparan sulfate 6-O-sulfotransferase 3)
- HSD11B1L (hydroxysteroid 11-beta dehydrogenase 1 like)
- HTR1A (5-hydroxytryptamine receptor 1A)
- IDS (iduronate 2-sulfatase)
- JPH3 (junctophilin 3)
- KCNH3 (potassium voltage-gated channel subfamily H member 3)
- KCNN1 (potassium calcium-activated channel subfamily N member 1)
- KIF21B (kinesin family member 21B)
- KIF5A (kinesin family member 5A)
- KIF5C (kinesin family member 5C)
- LHX2 (LIM homeobox 2)
- LIMK1 (LIM domain kinase 1)
- LINGO1 (leucine rich repeat and Ig domain containing 1)
- MAP1A (microtubule associated protein 1A)
- MAP2 (microtubule associated protein 2)
- MAP3K10 (mitogen-activated protein kinase kinase kinase 10)
- MEIS3 (Meis homeobox 3)
- MYRIP (myosin VIIA and Rab interacting protein)
- NANOS3 (nanos C2HC-type zinc finger 3)
- NCS1 (neuronal calcium sensor 1)
- NECAB2 (N-terminal EF-hand calcium binding protein 2)
- NPSR1 (neuropeptide S receptor 1)
- NPTXR (neuronal pentraxin receptor)
- NSMF (NMDA receptor synaptonuclear signaling and neuronal migration factor)
- OLFM1 (olfactomedin 1)
- OTOL1 (otolin 1)
- PACSIN1 (protein kinase C and casein kinase substrate in neurons 1)
- PALM (paralemmin)
- PCDH11Y (protocadherin 11 Y-linked)
- PDXP (pyridoxal phosphatase)
- PDZD4 (PDZ domain containing 4)
- PGM2L1 (phosphoglucomutase 2 like 1)
- PHACTR3 (phosphatase and actin regulator 3)
- PHF24 (PHD finger protein 24)
- PLPPR3 (phospholipid phosphatase related 3)
- PLPPR5 (phospholipid phosphatase related 5)
- PPP1R9B (protein phosphatase 1 regulatory subunit 9B)
- PPP4R4 (protein phosphatase 4 regulatory subunit 4)
- RAB11FIP4 (RAB11 family interacting protein 4)
- RAB6B (RAB6B, member RAS oncogene family)
- RAPGEF4 (Rap guanine nucleotide exchange factor 4)
- RGS21 (regulator of G protein signaling 21)
- RIMS4 (regulating synaptic membrane exocytosis 4)
- SEMA6B (semaphorin 6B)
- SHANK1 (SH3 and multiple ankyrin repeat domains 1)
- SHANK2 (SH3 and multiple ankyrin repeat domains 2)
- SHC3 (SHC adaptor protein 3)
- SLC17A7 (solute carrier family 17 member 7)
- SMIM10L2A (small integral membrane protein 10 like 2A)
- SMIM10L2B (small integral membrane protein 10 like 2B)
- SNPH (syntaphilin)
- SOWAHA (sosondowah ankyrin repeat domain family member A)
- STUM (stum, mechanosensory transduction mediator homolog)
- TFPT (TCF3 fusion partner)
- TSPOAP1 (TSPO associated protein 1)
- TTC9B (tetratricopeptide repeat domain 9B)
- VWC2L (von Willebrand factor C domain containing 2 like)
- WSB2 (WD repeat and SOCS box containing 2)

Gene list: Brain - Hippocampus Male 30-39
